# ELF5 (E74 like ETS transcription factor 5)

Organism: Homo sapiens
Source: ChEA3 tissue library, breast
Content: genes co-expressed with the factor in samples of this tissue

Co-expressed genes (300):
ST14, PXMP4, CTB-147C22.3, TRPV6, C11orf52, VSIG10L, WWC3, DAGLA, SLC22A23, LARGE2, TMEM139, HCG4P8, TMEM132A, KLRG2, KAZALD1, IQANK1, TMEM184A, VIPR1, SOD3, CLDN3, ARRDC1, NLGN4X, SIDT2, HOXC10, SLC29A2,
ACOT1, EDN1, TMT1A, KCNK2, SPINT1, CPAMD8, DVL3, SOWAHA, USP54, PCDHA3, TM7SF2, RP11-680E19.2, PPFIA3, RTP1, TP53I11, XG, NECTIN4, RAP2CP1, VPS26B, MCCC1, PLEKHG4B, GGT6, MUC1, CLMN, ZNF812P,
RP11-259P6.3, HMX1, MX1, ABCC6P1, IFI6, CD82, RBP2, RP11-5A19.5, PCDHB8, PRLR, CNOT12, SPTLC2, FOXRED1, RAB5B, PCP4L1, PIP, CANT1, CLDN4, TMEM268, EFNA3, PGC, AC234582.1, CKMT1A, ROPN1, BNIPL,
PADI2, CT45A3, RP11-496D1.2, PACSIN3, B4GAT1, DEGS2, SRPRA, AIF1L, CKMT1B, RAB25, LOC440461, EHF, IL17RE, P2RX2, HELT, CXCL16, DLG2, FAM110A, FJX1, QPRT, DGLUCY, CCDC6, TRPS1, ARHGEF37, COBL,
VWA1, ROR2, NXPH4, TP53I3, DLX3, PADI3, TTC9, REEP6, NDRG2, PGCKA1, CDH10, LURAP1L, GNMT, CTNND1, ACOT4, GAGE12F, GAGE12G, ERVV-2, C2CD2L, TMEM109, CORO1B, ARHGAP27, ENTPD2, VCX3B, PCDHA5,
GSE1, CAMK2N2, CYFIP2, PCDHGA7, SLC5A6, PHF20, ELL3, SATB1, GABRP, TKFC, RAB1B, GGCT, CAMSAP3, ACOT2, MARK2, SLC16A8, IL17RC, PCDHB17P, FBRS, ABTB2, SMPDL3B, EFHD1, PEX6, CLIC3, EFNA4,
ROPN1B, NFRKB, RP11-803A13.1, GAGE1, PCDHA1, SPTBN2, KRT19, RCAN1, LRRN1, RTN3, GHR, SOX10, MYORG, MEN1, P2RY6, SUOX, VCX2, PTGER3, ZBTB42, SNX19, DHTKD1, GRAMD2A, VCX3A, KCNC3, LRRC26,
SYVN1, OSBP, PACSIN1, TIRAP, LRRC37A4P, NAALADL2, HAPLN3, POLR2H, MACROD1, GAGE2A, OAS2, SLC5A1, SP6, SORBS2, ATP6V0C, GRIN1, AIFM3, PCYOX1L, CDK5RAP2, S100A1, BDH1, RUBCN, CELSR3, ZNF727, VGLL1,
DERA, MUC5B, C1orf210, TMEM45B, ALDH3B2, GAGE12J, VCX, AC234582.2, ADCY6, TFAP2A, MTHFSD, JUP, RP11-73B2.6, ADAMTS8, TMEM80, TMEM125, TMEM129, VPS37C, THNSL2, NR2F6, SDHAP2, RNF225, LRRIQ4, SVOPL, ACAD10,
TMPRSS13, TGFB3, TNFSF13, SMR3A, ATF6B, ACOT6, CRYAB, PYGO2, MAGEF1, ZNF462, GLB1, SEC62, TJP3, SORL1, UBE2L6, CYB5R2, SEMG1, PBX2, NCBP2, RHOV, LDAF1, SYNGR1, ARHGAP1, PRPF19, NAA40,
STT3A, LRRC24, PRSS22, AOC1, HOXC11, SLC61A1, CCL28, ADGRL1, GRINA, PCDHB5, PCDH1, NPEPPS, TTC17, WWC1, EPHB3, SLURP1, SLC40A1, CLDN8, ZBTB7B, MAGEC2, RP4-765C7.2, ERBB3, MFGE8, PPP1R13B, DNAJC4,
PAK2, MRAS, TMBIM6, TMEM265, BNIP3P30, RP4-725G10.4, SHANK2, ARL4D, UPK3B, NLRX1, NOL3, ACAD8, CDC42BPG, FRAT2, ACVR1B, TMEM254, AC004556.1, DPAGT1, LIN28A, BST2, ST6GAL1, ASAP3, HSPB1, OR7E101P, GRHL1
